# secreting

Organism: Homo sapiens
Source: Harmonizome dataset GeneRIF Biological Term Annotations
Set type: biological term
Association: gene-biological term associations from literature-supported statements describing functions of genes
Measurement: association by literature curation

Genes (57):
ABCC11, ABL1, AIP, APOA2, ATG14, BCR, BECN1, CCL2, CCL20, CCR10, CCR9, CD14, CD40, CD40LG, CDKN1A, CFTR, CGB3, CLU, CXCL12, CXCL8, CXCR4, DEFB103A, DEFB4A, DKK1, ENTPD3,
FGF7, FXYD5, HGF, HJV, HSD11B1, HSD11B2, IFNG, IGFBP4, IL10, IL17A, IL21, IL4, IL6, JCHAIN, LGALS1, LHCGR, LIF, OGN, PPARG, PRKAA1, PRKAA2, PRKCD, PTPRN, RS1, S100A9,
SLC12A7, STAT3, TLR2, TNF, VEGFA, VEGFC, VIP
